Organism: Homo sapiens
Source: Probes & Drugs

Targets (5):
- NPC1 (NPC intracellular cholesterol transporter 1): biochemical pActivity 5.2
- L3MBTL1 (L3MBTL histone methyl-lysine binding protein 1): biochemical pActivity 5.2
- RAB9A (RAB9A, member RAS oncogene family): biochemical pActivity 5.45
- SMN1 (survival of motor neuron 1, telomeric): biochemical pActivity 4.8
- GAA (alpha glucosidase): biochemical pActivity 5.0

Compound: microRNA-21-IN-2
